Gene list: PC-3
Species: Homo sapiens
Database: Harmonizome dataset Sanger Dependency Map Cancer Cell Line Proteomics
Description: Human prostate carcinoma cell line; established from the bone marrow metastasis isolated post-mortem from a 62-year-old Caucasian man with grade IV prostate cancer, poorly differentiated adenocarcinoma, after androgen suppression therapy; described to form tumors in nude mice, to grow in soft agar, and to be unresponsive to androgen treatment. (Experimental Factor Ontology, EFO_0002074)
Link: https://cellmodelpassports.sanger.ac.uk/passports/SIDM00088
Set type: cell line
Association: gene-cell line associations by differential expression of genes across cell lines
Measurement: protein expression by mass spectrometry

Higher abundance (97):
RXRB TIMM9 FBXO11 RBM4B FOSL1 IGF1R VDAC2 FUT8 NCOR2 GATM EP400 CUL2 RBM25 SUPV3L1 PRR12 PLEKHG3 ACTR8 TIMM44 FH PPM1D DNAJC11 ZNF185 SEC24C VMA22 DHX8
KRT5 POLR2B CLPP STXBP5 RAF1 DIP2B PNPLA6 C1orf35 HAX1 PPIF CPSF4 SPRYD4 DDX54 AP1M1 DRC11 TIMMDC1 SON CAMK2G LACTB2 COX16 ANXA7 GRPEL2 NRP1 UTP3 NBR1
BAD MPHOSPH10 SCRIB MBLAC2 EXOC2 TMX1 PET100 LYPLAL1 VTI1B KRI1 EIF1B LXN PRPS2 RWDD1 FUNDC2 VCL ADAM15 RRP15 DNAJC9 MRPS6 GRSF1 NOP14 USP36 PPAN DNTTIP2
BCL2L1 RRP36 BMS1 ADAMTS12 SLCO4A1 ALDH1A3 EXD2 RPUSD2 TMSB4Y PALS1 ACSF3 WDR46 GIPC1 ZDHHC5 MTIF2 PPP6R3 SYNJ2BP LDLR VMA12 MAX COL13A1 TAOK3

Lower abundance (99):
ACO1, ADAM1A, ADD3, ARHGAP21, ARID1B, BLM, BLMH, CAMK2B, CASP14, CCDC134, CD2BP2, CLCN7, COL12A1, CXXC1, DDX39B, DENND4C, DNAJC13, DST, ETS1, FKBP15, FRA1C, FTO, GALK2, GGH, GNAI3,
GNL1, GUF1, GYS1, HABP4, HMGN5, HNRNPUL1, ID1, IFI35, KIAA2013, KMT2C, LOC105369582, LOC105376613, LYPLA1, M6PR, MAP2, MAP2K4, MAP3K3, MED30, MIER1, MIOS, MORC4, MSTO1, NAA35, NAE1, NAT14,
NCBP2, NLN, NUDT9, NUS1, PACS1, PAXIP1, PCBD2, PCBP3, PDE1C, PDE3A, PITPNA, PITX1, PLD2, PNMA1, PPP2R5C, PRKAB1, PRKCI, PRPSAP2, PRR11, PRRC2B, PSMB9, PTAR1, RAPH1, RFC5, RIPK1,
SACK1F, SCLY, SEC61A1, SETD3, SIRT2, SLC25A11, SORT1, STRBP, THEM4, TRAF2, TRBV7-1, TUBA8, TUBB4A, UBA5, UBAP2, UGT1A6, UVRAG, VKORC1, VPS25, WDR91, ZDHHC13, ZKSCAN2, ZMYM2, ZNF146
